UBP1 (upstream binding protein 1)
Homo sapiens, ChEA3 tissue library, brain

Content: genes co-expressed with the factor in samples of this tissue

Co-expressed genes (300):
DDX17, ATP2A2, LENG8, CDC50A, MPRIP, PRRC2A, MINK1, GNB1, NPIPA1, SPTAN1, BTBD1, KMT2D, APLP2, MICAL2, ISY1-RAB43, NOMO1, ARHGAP21, MCFD2, ATP1A1, ATN1, SMARCA2, WASH5P, SGSM2, YWHAG, TRIO,
APP, NUMA1, AP2B1, SPEG, ANAPC2, PI4KA, SPTBN2, ARHGEF2, RUSF1, LRP1, JADE2, PPP3R1, SCRN1, CEP170B, CLSTN1, TSPOAP1, ZC3H7B, TAOK2, MADD, PKD1P1, MAPK8IP3, RP11-1212A22.1, MARF1, UNC13A, ZSWIM8,
GGT7, DCTN1, TSSK5P, MTCL2, CLSTN3, DOCK3, MEF2D, NISCH, PRKAR1A, DLG4, GLS, MLLT6, POLR2A, KCNMA1, NR1D2, SFXN3, RTN4, NCKAP1, INTS1, TGOLN2, FURIN, SYNGAP1, ATP9A, RAB6A, ANKRD52,
C15orf62, CNTNAP1, ABLIM3, RAP1GAP2, SUGP2, PPL, INPP4A, HK1, ATP2B2, CAMSAP2, WNK1, ZBTB4, PCDH1, DLGAP1, SREBF2, NDFIP1, ACADVL, PIP4K2B, CDC42BPB, MEGF8, GRK2, MICAL3, GABBR1, CALCOCO1, ANXA6,
NCOR2, PLEC, SNRNP70, JPH4, PPIP5K1, ITPR1, RP11-958N24.1, PRNP, SCAF1, ADD1, NMNAT2, KIF5C, GRIPAP1, PPP2R2C, ACAP3, RNF11, PLEKHG5, EXOC7, NFE2L1, FAM131B, BHLHE40, UBR4, HECTD4, TUBGCP6, DCAF6,
GABARAPL1, GRAMD1B, SYT7, GPRASP1, GTF2IP4, LSAMP, PDE4DIP, PSAP, ESYT2, BRSK1, ATRN, OBSCN, OPCML, IQSEC2, GDI1, DNAJC5, UBQLN1, RNF112, KLF9, PICALM, PREPL, PIP5K1C, MCF2L, PACS1, ATP2B3,
PNPLA6, KCNA2, PKD1, SH3PXD2A, TRANK1, NPTN, SNAP91, CACNA1B, MAPK1, PPFIA4, KCNQ5, ADAM22, NEURL4, NR2C2, RASGRF1, KIF1B, LMTK3, PTPN11, NFAT5, DKK3, G3BP2, SH3BP5, GAS7, CIC, SERINC1,
LONRF2, NFIX, ARFGAP1, MAP4, AP2M1, HDAC10, CACNA1C, SPTBN4, OPTN, ADGRB2, ARHGEF7, ABHD2, RAI1, NLGN2, TBC1D9, IQSEC1, SV2A, DNM1, TNPO2, UBL3, CUL9, SYT13, SEPTIN3, SLC12A5, FAM168A,
PPP3CB, MFN2, TRIM9, HPCAL4, PRKCE, ABR, TOM1L2, AC138969.4, ANKH, RTN3, ANXA11, TMEM151B, ARHGEF11, HLF, KIFC2, GNAO1, ITGAV, CALM3, PPP1R9B, TSPYL2, IDS, GRIK5, BLTP2, CTIF, DOCK9,
HNRNPUL2, FEM1B, ATP1A3, SYN2, PTK2B, NRN1, ARF3, SLC1A1, PRKCSH, DYNC1LI2, RAP1GAP, GRIN1, TBC1D9B, BSN, MTPN, DNM3, SBF1, NSF, VIPR1, SRRM2, RBFOX1, PPFIA3, ZNF365, ARHGEF12, RAB15,
SNAP25, KCNH1, PITPNM3, FBXO41, TACC1, EPB41L3, SLC6A1, PPM1H, KCNJ9, SLC9A3, GABRG2, TRIM3, EIF4A2, ERICH3, SUN1, ARHGEF3, SHANK1, SLC6A7, SECISBP2L, CREBZF, VPS13D, MYO5A, COBL, NDST1, OGFR,
TIMP2, ATXN7L3, ADGRL1, ARHGAP26, DAB2IP, LANCL1, PPP6R1, PFKP, MTSS2, DENND3, NPTXR, CLIP2, MAP3K12, ARHGEF25, CACNA1I, PRR12, RASA1, DCAF8, HTT, DYNC1H1, STX1A, SLC4A10, AARS1, RAB6B, DIRAS1
